epinephrine uptake
Canis lupus familiaris, Gene Ontology annotations

The directed movement of epinephrine into a cell, typically presynaptic neurons or glial cells. Epinephrine is a hormone produced by the medulla of the adrenal glands that increases heart activity, improves the power and prolongs the action of muscles, and increases the rate and depth of breathing. It is synthesized by the methylation of norepinephrine.

Identifier: GO:0051625
Synonyms: adrenaline reuptake; adrenaline uptake; epinephrine import; epinephrine reuptake
Parent terms: is a transport
Aspect: biological process
Evidence codes: IEA electronic annotation

Genes annotated directly (2):
- SLC22A3 (solute carrier family 22 member 3): involved in, IEA
- SLC29A4 (solute carrier family 29 member 4): involved in, IEA
